Organism: Homo sapiens
Source: Enrichr library PFOCR Pathways 2023
Set type: genes read from a pathway figure of a published paper
Resource: https://pfocr.wikipathways.org/

Genes (16):
- TLR6 (toll like receptor 6)
- TLR9 (toll like receptor 9)
- IRF7 (interferon regulatory factor 7)
- TRAF6 (TNF receptor associated factor 6)
- TLR8 (toll like receptor 8)
- TLR3 (toll like receptor 3)
- TBK1 (TANK binding kinase 1)
- MYD88 (MYD88 innate immune signal transduction adaptor)
- TLR1 (toll like receptor 1)
- TLR5 (toll like receptor 5)
- TRAF3 (TNF receptor associated factor 3)
- CD40 (CD40 molecule)
- IRF3 (interferon regulatory factor 3)
- TLR2 (toll like receptor 2)
- TLR4 (toll like receptor 4)
- TLR7 (toll like receptor 7)

Gene list: PMC5331050 F3
Study: PMC5331050
